Organism: Homo sapiens
Source: Enrichr library Rummagene kinases
Set type: gene sets mined from supplementary tables of open-access papers
Resource: https://rummagene.com/

Genes (1171):
AAMDC, AASDHPPT, ABCC8, ABCG4, ABTB2, ACAD8, ACAT1, ACCS, ACCSL, ACER3, ACP2, ACRV1, ACTN3, ACY3, ADAMTS15, ADAMTS8, ADM, AGBL2, AHNAK, AIP, AKIP1, ALDH3B1, ALDH3B2, ALG8, ALG9,
ALKBH3, ALKBH8, ALX4, AMBRA1, AMOTL1, AMPD3, ANKK1, ANKRD13D, ANKRD42, ANKRD49, ANO1, ANO3, ANO5, ANO9, AP2A2, APBB1, API5, APIP, APLNR, APLP2, APOA1, APOA4, APOA5, APOC3, AQP11,
ARAP1, ARCN1, ARFGAP2, ARFIP2, ARHGAP1, ARHGAP20, ARHGAP32, ARHGAP42, ARHGEF12, ARHGEF17, ARL14EP, ARL2, ARRB1, ART1, ART5, ASCL2, ASCL3, ASRGL1, ATG13, ATG16L2, ATG2A, ATL3, ATM, ATP5MG, ATP5MGL,
B3GAT1, B3GAT3, B3GNT6, B4GALNT4, BACE1, BAD, BANF1, BARX2, BATF2, BBOX1, BBS1, BCL9L, BCO2, BDNF, BEST1, BET1L, BIRC2, BIRC3, BMAL1, BRMS1, BRSK2, BSCL2, BSX, BTBD10, BTBD18,
BTG4, BUD13, C1QTNF4, C1QTNF5, C2CD2L, C2CD3, CABP2, CABP4, CADM1, CALCA, CAPN1, CAPN5, CAPRIN1, CARNS1, CARS1, CASP1, CASP12, CASP4, CASP5, CAT, CATSPER1, CATSPERZ, CAVIN3, CBL, CCDC15,
CCDC34, CCDC73, CCDC81, CCDC82, CCDC83, CCDC85B, CCDC86, CCDC87, CCDC88B, CCDC89, CCDC90B, CCKBR, CCND1, CCS, CD151, CD248, CD3D, CD3E, CD3G, CD44, CD5, CD59, CD6, CD81, CD82,
CDC42BPG, CDC42EP2, CDCA5, CDHR5, CDK2AP2, CDKN1C, CDON, CELF1, CENATAC, CEND1, CEP126, CEP164, CEP295, CEP57, CFAP300, CFAP68, CFL1, CHEK1, CHID1, CHKA, CHORDC1, CHRDL2, CHRM1, CHRM4, CHRNA10,
CHST1, CKAP5, CLCF1, CLDN25, CLMP, CLNS1A, CLP1, CLPB, CNGA4, CNIH2, CNOT12, CNTF, CNTN5, COA4, COMMD9, COPB1, CORO1B, COX8A, CPSF7, CPT1A, CRACR2B, CREB3L1, CREBZF, CRTAM, CRY2,
CRYAB, CSNK2A1, CSNK2A3, CSRP3, CST6, CSTF3, CSTPP1, CTNND1, CTR9, CTSC, CTSD, CTSF, CTSW, CTTN, CUL5, CWC15, CWF19L2, CXCR5, CYB561A3, CYB5R2, CYP2R1, DAGLA, DBX1, DCHS1, DCPS,
DCUN1D5, DDB1, DDB2, DDI1, DDIAS, DDX10, DDX25, DDX6, DEAF1, DENND2B, DENND5A, DEPDC7, DEUP1, DGAT2, DGKZ, DHCR7, DIXDC1, DKK3, DLAT, DLG2, DNAJB13, DNAJC24, DNAJC4, DNHD1, DPAGT1,
DPF2, DPP3, DRAP1, DRC12, DRD2, DRD4, DSCAML1, DTX4, DUSP8, DYNC2H1, E2F8, EED, EEF1G, EFEMP2, EHBP1L1, EHD1, EHF, EI24, EIF1AD, EIF3F, EIF3M, EIF4G2, ELF5, ELMOD1, ELP4,
EML3, EMSY, ENDOD1, EPS8L2, ESAM, ESRRA, ETS1, EXPH5, EXT2, F2, FADD, FADS1, FADS2, FADS3, FAM111A, FAM168A, FAM181B, FAM76B, FAM89B, FANCF, FAR1, FAT3, FAU, FBXO3, FCHSD2,
FDX1, FDXACB1, FEN1, FERMT3, FEZ1, FGF19, FGF3, FGF4, FHIP1B, FIBIN, FIBP, FJX1, FKBP2, FLI1, FLRT1, FNBP4, FOLH1, FOLH1B, FOLR1, FOLR2, FOLR3, FOSL1, FOXR1, FOXRED1, FREY1,
FRMD8, FRMD8P1, FSHB, FTH1, FUT4, FXYD2, FXYD6, FXYD6P3, FYRD1, FZD4, GAB2, GAB4, GAL, GAL3ST3, GALNT18, GANAB, GAS2, GATD1, GDPD4, GDPD5, GLB1L2, GLB1L3, GLYAT, GNG3, GPHA2,
GPR137, GPR152, GPR83, GRAMD1B, GRIA4, GRIK4, GRK2, GRM5, GSTP1, GTF2H1, GUCY1A2, H2AX, HARBI1, HBB, HBD, HBE1, HBG1, HBG2, HEPACAM, HEPHL1, HIKESHI, HINFP, HIPK3, HMBS, HNRNPUL2,
HOATZ, HPS5, HPX, HRAS, HSD17B12, HSPA8, HSPB2, HTATIP2, HTR3A, HTR3B, HYLS1, HYOU1, IFITM1, IFITM10, IFITM2, IFITM3, IFITM5, IFT46, IFTAP, IGF2, IGHMBP2, IGSF9B, IL10RA, IL18, IL18BP,
ILK, IMMP1L, INCENP, INPPL1, INS, INSC, INTS4, INTS5, IPO7, IRAG1, IRF7, IZUMO1R, JAM3, JAML, JHY, JRKL, KAT5, KBTBD3, KBTBD4, KCNA4, KCNC1, KCNE3, KCNJ1, KCNJ11, KCNJ5,
KCNK4, KCNK7, KCNQ1, KCTD14, KCTD21, KDM2A, KDM4D, KDM4E, KDM4F, KIAA1549L, KIF18A, KIRREL3, KLC2, KLHL35, KMT2A, KMT5B, KRTAP5-10, KRTAP5-2, KRTAP5-4, KRTAP5-5, KRTAP5-7, KRTAP5-8, LAMTOR1, LARGE2, LAYN,
LDHA, LDHAL6A, LDHAL6B, LDHC, LDLRAD3, LGALS12, LGR4, LIN7C, LIPT2, LMNTD2, LMO1, LMO2, LPXN, LRFN4, LRP4, LRP5, LRRC10B, LRRC32, LRRC4C, LRRC55, LRRC56, LRRN4CL, LRTOMT, LSP1, LTBP3,
LTO1, LUZP2, LYVE1, MACROD1, MADD, MAJIN, MAML2, MAP3K11, MAP4K2, MAP6, MAPK8IP1, MARK2, MCAM, MDK, ME3, MED17, MED19, MEN1, METTL15, METTL15P1, MFRP, MICAL2, MMP1, MMP10, MMP12,
MMP13, MMP20, MMP27, MMP3, MMP7, MMP8, MOB2, MOGAT2, MPEG1, MPPED2, MPZL2, MPZL3, MRE11, MRGPRD, MRGPRE, MRGPRF, MRGPRG, MRGPRX2, MRGPRX3, MRGPRX4, MRPL11, MRPL16, MRPL17, MRPL21, MRPL23,
MRPL48, MRPL49, MS4A1, MS4A10, MS4A12, MS4A13, MS4A14, MS4A15, MS4A2, MS4A3, MS4A4A, MS4A4E, MS4A5, MS4A6A, MS4A6E, MS4A7, MS4A8, MSANTD2, MSANTD4, MTA2, MTCH2, MTMR2, MTNR1B, MUC15, MUC2,
MUC5B, MUC6, MUS81, MYBPC3, MYO7A, MYOD1, MYRF, NAA40, NAALAD2, NAALADL1, NADSYN1, NAP1L4, NARS2, NAT10, NAV2, NCAM1, NCAPD3, NDUFC2, NDUFC2-KCTD14, NDUFS3, NDUFS8, NDUFV1, NECTIN1, NELL1, NEU3,
NFRKB, NHERF4, NKAPD1, NLRP10, NLRP14, NLRP6, NLRX1, NNMT, NOX4, NPAS4, NPAT, NR1H3, NRGN, NRIP3, NRXN2, NTM, NUCB2, NUDT22, NUDT8, NUMA1, NUP160, NUP98, NXF1, NXPE2, NXPE4,
OAF, OLFML1, OMP, OOSP2, OPCML, OR10A2, OR10A4, OR10A5, OR10A6, OR10AG1, OR10G4, OR10G7, OR10G8, OR10G9, OR10Q1, OR10S1, OR10V1, OR10W1, OR1S1, OR1S2, OR2AG1, OR2AG2, OR2AT4, OR2D2, OR2D3,
OR4A15, OR4A47, OR4A4P, OR4A5, OR4A8, OR4B1, OR4C11, OR4C12, OR4C15, OR4C16, OR4C3, OR4C45, OR4C46, OR4C6, OR4D10, OR4D11, OR4D5, OR4D6, OR4P4, OR4S2, OR4X2, OR51A7, OR51B2, OR51B4, OR51B6,
OR51D1, OR51E1, OR51E2, OR51F1, OR51F2, OR51G1, OR51G2, OR51I1, OR51I2, OR51M1, OR51Q1, OR51S1, OR51T1, OR51V1, OR52A5, OR52B2, OR52B4, OR52D1, OR52E2, OR52E4, OR52E6, OR52E8, OR52H1, OR52I1, OR52I2,
OR52J3, OR52K1, OR52K2, OR52L1, OR52L2P, OR52M1, OR52N2, OR52N4, OR52N5, OR52R1, OR52W1, OR56A3, OR56A5, OR56B1, OR56B4, OR5A1, OR5A2, OR5AK2, OR5AK3P, OR5AN1, OR5AP2, OR5AR1, OR5AS1, OR5B12, OR5B2,
OR5B21, OR5B3, OR5D14, OR5D18, OR5I1, OR5J2, OR5L1, OR5L2, OR5M1, OR5M10, OR5M11, OR5M3, OR5M8, OR5M9, OR5P2, OR5P3, OR5T1, OR5T2, OR5T3, OR5W2, OR6A2, OR6X1, OR8A1, OR8B12, OR8B2,
OR8B3, OR8B4, OR8B8, OR8D1, OR8D2, OR8D4, OR8G1, OR8G5, OR8H1, OR8H2, OR8H3, OR8I2, OR8J2, OR8J3, OR8K1, OR8K3, OR8K5, OR8U1, OR8U3, OR8U8, OR8U9, OR9G1, OR9G4, OR9I1, OR9Q1,
OR9Q2, OSBP, OSBPL5, OTUB1, OVCH2, OVOL1, P2RX3, P2RY2, P2RY6, P4HA3, PACS1, PACSIN3, PAFAH1B2, PAK1, PAMR1, PANX1, PANX3, PARVA, PATE1, PATE2, PATE3, PATE4, PATL1, PAX6, PC,
PCF11, PCNX3, PCSK7, PDE2A, PDE3B, PDGFD, PDHX, PELI3, PEX16, PGA3, PGA4, PGA5, PGAP2, PGGHG, PGM2L1, PGR, PHF21A, PHLDA2, PHLDB1, PHOX2A, PHRF1, PICALM, PIDD1, PIH1D2, PIK3C2A,
PITPNM1, PIWIL4, PKNOX2, PKP3, PLAAT3, PLAAT5, PLCB3, PLEKHA7, PLEKHB1, PLET1, PNPLA2, POGLUT3, POLA2, POLD3, POLD4, POLR2G, POLR2L, POU2AF1, POU2AF2, POU2AF3, POU2F3, PPFIA1, PPFIBP2, PPME1, PPP1CA,
PPP1R14B, PPP2R1B, PPP2R5B, PPP6R3, PRCP, PRDM10, PRDM11, PRDX5, PRG2, PRG3, PRMT3, PRPF19, PRR5L, PRRG4, PRSS23, PSMA1, PSMC3, PSMD13, PTDSS2, PTGDR2, PTH, PTPMT1, PTPN5, PTPRCAP, PTPRJ,
PTS, PUS3, PYGM, QSER1, RAB1B, RAB1C, RAB30, RAB38, RAB39A, RAB3IL1, RAB6A, RAB6C, RAB6D, RAD9A, RAG1, RAG2, RAPSN, RASGRP2, RASSF10, RASSF7, RBM14, RBM14-RBM4, RBM4, RBM4B, RBM7,
RBMXL2, RCE1, RCN1, RCOR2, RDX, RELA, RELT, REXO2, RHOD, RHOG, RIC3, RIC8A, RIN1, RNASEH2C, RNF121, RNF141, RNF169, RNF214, RNF26, RNH1, ROBO3, ROBO4, ROM1, RPL27A, RPLP2,
RPS13, RPS25, RPS3, RPS6KA4, RPS6KB2, RPUSD4, RRAS2, RRM1, RRP8, RSF1, RTN3, RTN4RL2, SAA1, SAA2, SAA4, SAAL1, SAC3D1, SART1, SBF2, SC5D, SCGB1A1, SCGB1C1, SCGB1C2, SCGB2A1, SCGB2A2,
SCN2B, SCN3B, SCN4B, SCT, SCUBE2, SCYL1, SDHAF2, SDHD, SELENOH, SERGEF, SERPING1, SERPINH1, SESN3, SF1, SF3B2, SHANK2, SIAE, SIDT2, SIGIRR, SIK2, SIK3, SIPA1, SIRAL1, SIRT3, SLC15A3,
SLC17A6, SLC1A2, SLC22A10, SLC22A12, SLC22A25, SLC22A6, SLC22A8, SLC22A9, SLC25A22, SLC25A45, SLC29A2, SLC35C1, SLC35F2, SLC36A4, SLC37A2, SLC37A4, SLC39A13, SLC3A2, SLC43A1, SLC43A3, SLC5A12, SLC67A1, SLC6A5, SLCO2B1, SLN,
SMCO4, SMPD1, SMTNL1, SNX15, SNX19, SNX32, SORL1, SOX6, SPA17, SPATA19, SPCS2, SPI1, SPINDOC, SPON1, SPTBN2, SPTY2D1, SRPRA, SRSF8, SSH3, SSRP1, ST14, ST3GAL4, STARD10, STIM1, STIP1,
STK33, STT3A, STX3, STX5, SVIP, SWAP70, SYT12, SYT13, SYT7, SYT8, SYT9, SYTL2, SYVN1, TAF10, TAF1D, TAF6L, TAGLN, TALDO1, TBC1D10C, TBCEL, TBX10, TCIRG1, TCP11L1, TEAD1, TECTA,
TENM4, TESMIN, TEX12, TH, THAP12, THRSP, THY1, THYN1, TIGD3, TIMM10, TIMM10B, TIMM8B, TIRAP, TKFC, TLCD5, TM7SF2, TMEM109, TMEM123, TMEM126A, TMEM126B, TMEM132A, TMEM134, TMEM135, TMEM138, TMEM151A,
TMEM179B, TMEM216, TMEM218, TMEM223, TMEM225, TMEM25, TMEM258, TMEM41B, TMEM45B, TMEM80, TMEM86A, TMEM9B, TMPRSS13, TMPRSS4, TMPRSS5, TMX2, TNNI2, TNNT3, TOLLIP, TOMT, TP53I11, TPCN2, TPH1, TPP1, TRAF6,
TRAPPC4, TREH, TRIM21, TRIM29, TRIM3, TRIM34, TRIM43, TRIM43B, TRIM44, TRIM49, TRIM49B, TRIM49C, TRIM49D1, TRIM49D2, TRIM51, TRIM51G, TRIM6, TRIM64, TRIM64B, TRIM64C, TRIM66, TRIM68, TRIM77, TRMT112, TRPC6,
TRPM5, TRPT1, TSG101, TSGA10IP, TSKU, TSPAN18, TSPAN32, TSPAN4, TSSC4, TTC12, TTC17, TTC36, TTC9C, TUB, TUT1, TYR, UBASH3B, UBE2L6, UBE4A, UBQLN3, UBQLNL, UBTFL1, UBTFL6, UBXN1, UCP2,
UCP3, UEVLD, UNC93B1, UPK2, UQCC3, USH1C, USP2, USP28, USP35, USP47, UVRAG, VEGFB, VPS11, VPS26B, VPS37C, VSIG2, VSTM5, VWA5A, VWCE, WDR74, WEE1, WNT11, WT1, XRRA1, YAP1,
YIF1A, YPEL4, ZBED5, ZBTB16, ZBTB3, ZBTB44, ZC3H12C, ZDHHC13, ZDHHC24, ZDHHC5, ZFP91, ZFPL1, ZFTA, ZNF143, ZNF202, ZNF408, ZNHIT2, ZNRD2, ZP1, ZPR1, ZW10

Gene set: PMC5189935-pmed.1002201.s013.xlsx-HR-HER2- Deletion-11Q13 4 ERBB2
Study: PMC5189935
